# GOBP_LYTIC_VACUOLE_ORGANIZATION

Organism: Mus musculus
Source: MSigDB 2026.2.Mm, GO biological process

lytic vacuole organization

Members (107):
- Abca1 (ATP-binding cassette, sub-family A member 1)
- Acp2 (acid phosphatase 2, lysosomal)
- Aktip (AKT interacting protein)
- Ap3b1 (adaptor-related protein complex 3, beta 1 subunit)
- Ap5z1 (adaptor-related protein complex 5, zeta 1 subunit)
- Arf1 (ARF GTPase 1)
- Arf5 (ARF GTPase 5)
- Arl8b (ADP-ribosylation factor-like 8B)
- Arsg (arylsulfatase G)
- Atp10b (ATPase, class V, type 10B)
- Becn1 (beclin 1, autophagy related)
- Btrc (beta-transducin repeat containing protein)
- Chmp1a (charged multivesicular body protein 1A)
- Chmp1b (charged multivesicular body protein 1B)
- Chmp1b2 (charged multivesicular body protein 1B2)
- Chmp2a (charged multivesicular body protein 2A)
- Chmp2b (charged multivesicular body protein 2B)
- Chmp3 (charged multivesicular body protein 3)
- Chmp4b (charged multivesicular body protein 4B)
- Chmp4c (charged multivesicular body protein 4C)
- Chmp5 (charged multivesicular body protein 5)
- Chmp6 (charged multivesicular body protein 6)
- Chmp7 (charged multivesicular body protein 7)
- Cln3 (CLN3 lysosomal/endosomal transmembrane protein, battenin)
- Cln5 (ceroid-lipofuscinosis, neuronal 5)
- Cln6 (ceroid-lipofuscinosis, neuronal 6)
- Cln8 (CLN8 transmembrane ER and ERGIC protein)
- Clvs1 (clavesin 1)
- Clvs2 (clavesin 2)
- Coro1a (coronin, actin binding protein 1A)
- Creg1 (cellular repressor of E1A-stimulated genes 1)
- Cul1 (cullin 1)
- Fhip1b (FHF complex subunit HOOK interacting protein 1B)
- Flcn (folliculin)
- Fnip1 (folliculin interacting protein 1)
- Gaa (glucosidase, alpha, acid)
- Gabarap (gamma-aminobutyric acid receptor associated protein)
- Gba1 (glucosylceramidase beta 1)
- Gnptab (N-acetylglucosamine-1-phosphate transferase, alpha and beta subunits)
- Grn (granulin)
- Gusb (glucuronidase, beta)
- Hexa (hexosaminidase A)
- Hexb (hexosaminidase B)
- Hook1 (hook microtubule tethering protein 1)
- Hook2 (hook microtubule tethering protein 2)
- Hook3 (hook microtubule tethering protein 3)
- Hps1 (HPS1, biogenesis of lysosomal organelles complex 3 subunit 1)
- Hps4 (HPS4, biogenesis of lysosomal organelles complex 3 subunit 2)
- Hsd17b1 (hydroxysteroid (17-beta) dehydrogenase 1)
- Idua (iduronidase, alpha-L)
- Igtp (interferon gamma induced GTPase)
- Irgm1 (immunity-related GTPase family M member 1)
- Irgm2 (immunity-related GTPase family M member 2)
- Lamtor1 (late endosomal/lysosomal adaptor, MAPK and MTOR activator 1)
- Laptm4b (lysosomal-associated protein transmembrane 4B)
- Lipa (lipase A, lysosomal acid type)
- Lrrk2 (leucine-rich repeat kinase 2)
- Lyset (lysosomal enzyme trafficking factor)
- Lyst (lysosomal trafficking regulator)
- Mamdc4 (MAM domain containing 4)
- Mbtps1 (membrane-bound transcription factor peptidase, site 1)
- Mcoln1 (mucolipin 1)
- Mfsd8 (major facilitator superfamily domain containing 8)
- Mtor (mechanistic target of rapamycin kinase)
- Myo7a (myosin VIIA)
- Naglu (alpha-N-acetylglucosaminidase (Sanfilippo disease IIIB))
- Osbpl10 (oxysterol binding protein-like 10)
- Osbpl11 (oxysterol binding protein-like 11)
- Osbpl9 (oxysterol binding protein-like 9)
- P2rx7 (purinergic receptor P2X, ligand-gated ion channel, 7)
- Pdzd8 (PDZ domain containing 8)
- Pi4kb (phosphatidylinositol 4-kinase beta)
- Pikfyve (phosphoinositide kinase, FYVE type zinc finger containing)
- Pla2g5 (phospholipase A2, group V)
- Ppp3cb (protein phosphatase 3, catalytic subunit, beta isoform)
- Ppt1 (palmitoyl-protein thioesterase 1)
- Prkaa1 (protein kinase, AMP-activated, alpha 1 catalytic subunit)
- Rab14 (RAB14, member RAS oncogene family)
- Rab20 (RAB20, member RAS oncogene family)
- Rab34 (RAB34, member RAS oncogene family)
- Rab39
- Rab7 (RAB7, member RAS oncogene family)
- Rab7b (RAB7B, member RAS oncogene family)
- Rbx1 (ring-box 1)
- Rragc (Ras-related GTP binding C)
- Rufy4 (RUN and FYVE domain containing 4)
- Snapin (SNAP-associated protein)
- Spg11 (SPG11, spatacsin vesicle trafficking associated)
- Spns1 (SPNS lysolipid transporter 1, lysophospholipid)
- Srpx (sushi-repeat-containing protein)
- Sting1 (stimulator of interferon response cGAMP interactor 1)
- Syt7 (synaptotagmin VII)
- Tfe3 (transcription factor E3)
- Tfeb (transcription factor EB)
- Tmem106b (transmembrane protein 106B)
- Tmem175 (transmembrane protein 175)
- Tmem63a (transmembrane protein 63a)
- Tpcn2 (two pore segment channel 2)
- Tpp1 (tripeptidyl peptidase I)
- Trex1 (three prime repair exonuclease 1)
- Ttpal (tocopherol (alpha) transfer protein-like)
- Vps18 (VPS18 CORVET/HOPS core subunit)
- Vps35 (VPS35 retromer complex component)
- Washc5 (WASH complex subunit 5)
- Ywhaz (tyrosine 3-monooxygenase/tryptophan 5-monooxygenase activation protein, zeta polypeptide)
- Zfyve26 (zinc finger, FYVE domain containing 26)
- Zkscan3 (zinc finger with KRAB and SCAN domains 3)

Exact source: GO:0080171
